# abnormal carotid body morphology

Organism: Mus musculus
Source: Mouse Genome Informatics, Mammalian Phenotype annotations of single-gene genotypes

any structural anomaly of a small epithelioid structure consisting of a small cluster of chemoreceptive and supporting cells located near the bifurcation of the common carotid artery that serves as a chemoreceptive organ that senses the pH, carbon dioxide, and oxygen concentrations in the blood and plays a crucial role in their homeostatic control

Genes whose perturbation gives this phenotype (2):
- Phox2b (paired-like homeobox 2b): Phox2b<tm1Jbr>/Phox2b<tm1Jbr> PMID:14627719
- Egln3 (egl-9 family hypoxia-inducible factor 3): Egln3<tm1Pjr>/Egln3<tm1Pjr> PMID:18332118

Further genes annotated to more specific terms (1):
- Sdhd (succinate dehydrogenase complex, subunit D, integral membrane protein)

Identifier: MP:0003437
Parent terms: is a abnormal carotid artery morphology
Child terms with annotated genes: abnormal type I cell of carotid body morphology (1)
